Organism: Homo sapiens
Source: Enrichr library Virus-Host PPI P-HIPSTer 2020
Set type: human proteins that interact, or are predicted to interact, with a virus or viral protein
Resource: http://phipster.org/

Genes (53):
ABL1, APP, ATM, BAG3, BRCA1, CALR, CBX5, CD8A, CDK2, CSNK2A1, CTNNB1, CUL1, DIAPH1, EP300, ESR1, EVL, EZR, F2, FASLG, FN1, GRB2, GSK3B, HSP90AA1, HSP90AB1, LILRB1,
MSN, NPM1, PFAS, PKM, PLEC, SFN, SQSTM1, SRC, SRPK2, STAT1, STAT3, SUMO2, TAP2, TERF1, TERF2, TP53, TRAF2, TRIB3, VARS1, VCAM1, VCP, WASF1, YWHAB, YWHAE, YWHAG,
YWHAH, YWHAQ, YWHAZ

Gene list: Norovirus Hu/GII/Shanghai/SH2/2008/CHN full_polyprotein 1..1699
